microRNA set: WDR7-UA1
Species: Homo sapiens
Database: miEAA, NPInter mature

microRNAs (4):
- hsa-miR-199a-5p
- hsa-miR-199b-5p
- hsa-miR-3129-5p
- hsa-miR-9-5p
